KCND2
Homo sapiens, Harmonizome dataset Pathway Commons Protein-Protein Interactions

potassium channel, voltage gated Shal related subfamily D, member 2. Voltage-gated potassium (Kv) channels represent the most complex class of voltage-gated ion channels from both functional and structural standpoints. Their diverse functions include regulating neurotransmitter release, heart rate, insulin secretion, neuronal excitability, epithelial electrolyte transport, smooth muscle contraction, and cell volume. Four sequence-related potassium channel genes - shaker, shaw, shab, and shal - have been identified in Drosophila, and each has been shown to have human homolog(s). This gene encodes a member of the potassium channel, voltage-gated, shal-related subfamily, members of which form voltage-activated A-type potassium ion channels and are prominent in the repolarization phase of the action potential. This member mediates a rapidly inactivating, A-type outward potassium current which is not under the control of the N terminus as it is in Shaker channels. [provided by RefSeq, Jul 2008] (NCBI Entrez Gene Database, 3751)

Link: http://www.ncbi.nlm.nih.gov/gene/3751
Set type: interacting protein
Association: protein-protein associations from low-throughput or high-throughput protein-protein interaction data
Measurement: association by data aggregation

Genes (13):
- DLG4 (discs large MAGUK scaffold protein 4)
- DPP10 (dipeptidyl peptidase like 10)
- DPP6 (dipeptidyl peptidase like 6)
- FLNA (filamin A)
- FLNC (filamin C)
- IL16 (interleukin 16)
- KCNE4 (potassium voltage-gated channel subfamily E regulatory subunit 4)
- KCNIP1 (potassium voltage-gated channel interacting protein 1)
- KCNIP2 (potassium voltage-gated channel interacting protein 2)
- KCNIP3 (potassium voltage-gated channel interacting protein 3)
- KCNIP4 (potassium voltage-gated channel interacting protein 4)
- NCS1 (neuronal calcium sensor 1)
- PRKACA (protein kinase cAMP-activated catalytic subunit alpha)
